regulation of DNA recombination
Candida parapsilosis CDC317, Gene Ontology annotations

Any process that modulates the frequency, rate or extent of DNA recombination, a DNA metabolic process in which a new genotype is formed by reassortment of genes resulting in gene combinations different from those that were present in the parents.

Identifier: GO:0000018
Parent terms: is a regulation of DNA metabolic process
Regulates: regulates DNA recombination
Child terms with annotated genes: regulation of reciprocal meiotic recombination (4); positive regulation of DNA recombination (1)
Aspect: biological process
Evidence codes: IEA electronic annotation

Genes annotated directly (1):
- SKP1 (SCF ubiquitin ligase subunit): acts upstream of or within, IEA

Further genes annotated to more specific terms (4):
RAD50 HOG1 ADA2 CPAR2_406290
